Organism: Homo sapiens
Source: Harmonizome dataset CTD Gene-Disease Associations (part 2 of 2)
Set type: disease
Association: gene-disease associations by manual literature curation
Measurement: association by literature curation

Genes, continued:
MDH1, CYB5R3, SPC25, UNC5C, EPB41L3, WDR19, KCMF1, MYF5, RNF19A, AP1S3, SLC66A1, G6PC3, MICA, NAPG, SLC26A11, GFRA3, TRIM36, STK40, SEC61G, RAB38, ZBED1, SLC25A21, PIWIL2, SCO1, TTC19,
RSPRY1, VOPP1, COX10, ITGAX, YWHAQ, MRAS, FZD2, INCENP, PSMB10, BMPR2, OPA1, CDK2AP2, INPP1, ITGB4, FAM111A, HDGF, ABTB2, GRK6, KCNK5, CDCA7L, COL5A3, LRIG1, TAX1BP1, COX15, TDRD7,
GNAT1, GPI, AIFM2, TRH, FNTB, FURIN, CD70, ABHD14B, GPAT3, LXN, EZH2, MRC1, ACAT1, EIF4G1, BSG, NME2, CELF2, SLC25A10, VDAC2, ACSL4, ADAM15, RSRC1, CAB39, PSMG1, TP53I11,
ZFPM2, SLC28A1, MFNG, ANKH, RPL34, NRAP, STAM2, SLC22A17, NHSL1, ANKRD28, STYX, SKIC8, CGGBP1, MLF2, SYT1, EFHD2, PKIB, RPA3, LPP, ANK1, ITIH2, SYNGR1, RAPH1, MPZ, TFR2,
PLPP2, ABCF2, FGD4, MPST, MT-CO3, TAF9B, GSTM4, HMBS, PFKL, BDH1, SERPIND1, CAST, RHOC, VKORC1, CEP55, TES, FAH, TRPV1, FGG, MEF2C, THADA, MIR206, EGFL6, ARHGAP9, CNIH2,
APH1A, ADAM10, NFYA, MAP7, AADAC, ENTPD1, CKAP4, PXMP2, PSMD8, STBD1, ALDH1L2, ARHGEF2, CAP2, TRA2A, FBXO9, SLC20A2, RIT1, HIBCH, KLF11, PYCR1, GAS2, COX8A, NCAPG2, EGLN1, SPON2,
CCT2, RAB3GAP2, VPS13D, OSR1, USP36, MRPL16, H4C9, KLHL5, ARHGAP45, TULP3, ATP6V0B, ATP6V0D1, CLN3, DCLRE1C, GABARAP, SMURF1, RAB21, PNRC2, SENP6, SNX6, AFM, MIR146A, CEP68, SEPTIN8, RCOR1,
HUS1, ST6GALNAC4, MB, ROCK2, MYLIP, PTPN6, FOXA1, SOX2, CYP2S1, LAMA3, SULT1B1, RAD51AP1, GATA6, DEK, CYP2J2, EIF3C, BTF3, RCN1, DHRS9, ANK2, POLQ, UCK2, SLC25A13, ZBTB10, CXCL16,
FRMD4A, PCP4L1, TPP2, YPEL5, ITGA6, SFPQ, ALPI, PPIF, DYNLL1, FUS, AK1, HSD17B10, ITIH3, CSRP2, MTF1, TIA1, CRTAP, SLC17A2, RIN3, SLC35F2, KRIT1, TMEM33, CDYL, H2AJ, PDCD10,
NAP1L5, MANBA, RHOJ, DYRK3, NDUFB9, SH3GL3, ARHGEF26, MYL4, KDM5A, SLCO4C1, RBM4, AIF1L, ZBTB43, SPSB4, SRR, ZDHHC14, MRPL4, ARID4A, RNMT, ORC4, ARHGAP10, LYPLAL1, GABRA1, YBX3, SLC4A7,
ANTXR1, MYCBP2, SNCG, S100A13, POLD4, CKLF, RAB8B, STARD4, SULT1C2, KIF18A, DDAH2, TRAF5, DYRK2, HIBADH, NEXN, FGF23, AACS, GOLGA4, SMOC2, PAK3, ATG7, LY6G6C, ZNF655, CRYBA1, VTI1A,
ANKRD13C-DT, CST7, HHAT, NPAS1, AHSP, GALNT4, MSI1, PFDN2, PPT2, EXOG, ZBTB18, PM20D2, FGB, HSD3B2, MITF, CCR2, ADORA2A, PENK, RGN, PTPN1, SORBS2, VSNL1, HNRNPAB, RANGAP1, ANGPTL2,
DBT, CENPU, FNDC3B, S100A1, TAF1D, GCKR, SRSF7, IRF3, PAK2, NDUFAB1, GABARAPL1, NUP58, SRPX, YWHAG, TNFRSF21, ADK, PODXL, DENND2B, TEAD1, PHF1, NODAL, TCEA2, ASAP1, CHN1, GOLT1B,
SLC66A2, SLC43A3, NAPA, SHB, RTN4IP1, SNRNP25, IARS1, CYP2U1, DCUN1D4, AIG1, TRIM13, PLEK, GGCX, NDUFV3, ACYP1, FMO4, KRT80, HEYL, CTSS, AQP9, CFL1, PSMA1, DLD, COQ8A, AKR1D1,
PYCARD, DGAT2, CPEB2, CD53, SMAD6, WDHD1, F13A1, AGPAT3, PPP1R3B, PPRC1, TRPV2, LBH, NUDT1, HLF, OAS1, DLK1, PLAC9, PHKB, TESK2, ZBED3, ESF1, PSTPIP2, PHF5A, RTN4R, TAB2,
MTMR2, UBE2G1, HNRNPD, SPHK2, BIRC6, HCRTR1, LIPC, INSM1, LHFPL2, PBXIP1, TRIM27, GLCE, PCBD1, SOX13, UGT1A8, RNF213, CUL5, DOK4, PHF14, FAT1, ST6GAL1, GNB1, SPAG5, IRAK1, IER2,
CCR7, ILF3, RASL11B, SLC4A2, RAD54L, IL4R, CMPK2, PYGB, MID1IP1, ACTR3, CRYL1, DUSP14, SLC26A2, ALDH4A1, CRY1, CDC7, FAM107B, SUCLG2, SLC10A1, DIO1, MTURN, MADCAM1, PSMB8, PRIM1, UHRF1,
ARC, ART4, RFFL, GNS, TRAK2, ABCB9, SNCB, AP2B1, OS9, METRN, CUX2, RCC2, SYTL2, APCDD1, HJV, MTA1, MTAP, CXCL6, SNAP29, SLC30A5, PARP9, ACOT9, LRR1, POLD3, EMILIN2,
PDGFC, PLAA, DHODH, TCN2, UBE2N, RIDA, CDH3, ENPP3, SYNJ2, RPL17, L1CAM, GATA1, DIO2, SULF2, PSMA2, DHRS4, FABP2, CES3, ELP2, PEF1, PHF7, EDA2R, MRPL40, ABCD4, UGGT1,
RNF2, NUDT15, EHBP1L1, ISG20L2, THUMPD1, PRRT1, NGRN, WDSUB1, HSPA6, BDKRB2, IARS2, LPAR1, PSMB4, PVR, CAMK2B, ABCD3, PRSS23, NID2, C8B, SIAH2, EFHD1, NANOG, CNTF, IL10RB, FLNC,
EIF2S2, TOMM20, SLC22A9, ATP2A1, DPYSL3, HEPH, LMO7, ARHGEF7, CGREF1, TCOF1, SPART, RPL4, DDHD1, RUFY3, CDC42SE1, TTF2, DCAF11, RDH10, MPP7, SLC35B1, GTPBP4, CLEC11A, RAP2B, RYBP, BACE2,
ANXA11, PI4K2B, HNF1B, GOLM1, SNU13, MIR122, GJB2, CPT1B, GRIN2C, TALDO1, INSIG2, MAGEA6, VMP1, HCK, CREG1, ADCY7, SVIL, NABP1, DPYSL4, LTBP1, MEOX2, SERPINC1, NR4A3, ABCB7, TMEM64,
MIR10B, CYBRD1, GLRA3, DYNC1I2, DCTN6, ANKMY2, ALKBH7, POLR3D, KDM7A, EXTL1, SYN3, LRRC41, FCF1, NUDT21, DHX33, SLC43A2, GTPBP3, PFDN4, AP2S1, KATNB1, ADCK2, ZNF207, MEGF9, VPS4A, PLCXD2,
MAPKAP1, TLCD3A, CSTF2T, HSD17B7, CA3, FGFR4, VPS13A, GAS2L3, MEIS1, HLA-A, SMARCC1, NUDC, TMBIM1, SPATA7, CYP2C18, PRKCSH, ADNP, ATOSA, CMTM6, HSPB3, EIF4E2, BMP2K, SP100, TK2, ATP6V1C1,
USPL1, RCN3, PNKD, H2BC12, MFAP2, FABP6, SLC15A4, MOCS1, MBNL3, DNAJC5, PRKAG2, WASL, FAABTP, RPN1, SLC48A1, SEMA4D, ZNF544, AKR1A1, CDC34, LRP8, HSD17B11, PRF1, SKAP2, MAPK11, LAMP3,
CBLB, PNP, CGA, APOA2, RELN, ACTC1, GRIA3, KIF1B, RPS27, HNRNPU, ALDH18A1, MAP2K5, ETFA, CD4, RPL10, CAPRIN1, WFDC1, AUTS2, KRT16, AGTPBP1, SGPP1, GASK1B, GTF3C2, SOCS5, KCND3,
NIT1, RPL9, BLVRA, ATL2, SAR1A, PABPN1, NDUFB8, NPDC1, PFDN5, RHPN2, PPP2R5C, MPRIP, IDS, FRK, TSPAN5, MIR146B, ARTN, DENND2C, ELAC2, PHF20, USP16, POLR3E, ESYT1, EFCAB7, DENND4A,
METTL27, KLHL27, APOL1, EIF3M, DHX30, IBTK, AFF1, HMGN5, ISCU, B3GALNT2, RPL23A, SAV1, AQR, LARS1, LSM7, RPL36A, TRHDE, NUB1, PPP1R16B, STAC3, NDUFB11, PHF10, ZIC2, FKBPL, MCM3,
IL24, ECE1, MAPK10, PPP1R12A, ACSS2, TGFB1I1, DSP, CAMK2N1, NLRP3, LRG1, ABCC8, PSMC3IP, ST3GAL5, MMP12, SCHIP1, PPT1, KLC1, IGSF1, RNF128, ERCC3, HNRNPF, ACVR1, PKD2, SAMHD1, MACROH2A1,
RNF19B, PIK3R2, PXDN, FGF5, SURF4, ATP2A3, RASSF2, B3GNT2, TSC22D2, PNISR, DEDD, ROBO1, CYB5R1, FA2H, MED13L, FLG, FNTA, SMARCA5, KCNAB1, CDS1, GLI3, MT-ND1, TBC1D8, HTRA3, SATB2,
ADORA1, FCER1G, RIPK1, FSHR, SYNE1, GSK3A, SLC15A1, PTMS, CASP10, INKA2, HMGA1, DDX49, LSG1, JADE1, CYP51A1, MIR150, MRPS16, MCTS1, RHOT2, SWAP70, APPL1, CMTM8, SEC22B, VAPA, CDC42SE2,
IGDCC4, AMDHD2, DDX52, GPR176, COPB1, XPO5, XPO7, EMC9, ATG4B, CTPS1, COQ2, FLII, NPRL3, NOL6, ADTRP, DEGS2, TSG101, RTCA, PLCXD1, SMC5, GPR39, TGDS, MTCH2, ACSS1, SLC38A1,
YBX1, EEPD1, AQP11, SEL1L, H4C8, SH3BGRL, DARS1, ABHD1, TYK2, AP1S2, EPN2, CAPZB, EPS15, CREB5, PRPS2, MYO1D, MNS1, PKP4, NEAT1, ADAMTS4, DDX46, FOXD1, SERTAD2, TOX3, RPL21,
PDX1, PLA1A, PFKM, OTC, MT1H, NAB2, MBNL2, CACNA1G, ACSL6, MAT2A, CENPA, SLC4A1, DKC1, UBB, SLIT2, DNAJA2, ENPEP, MBL2, HEY1, RASA3, WIF1, PLCD1, RBM24, PTPN22, MALT1,
GMDS, CTNND2, UQCRB, ETF1, CKAP2L, SLC25A27, ST8SIA4, TACC2, SLC26A1, SCG2, BAZ1B, MBD2, SEPTIN11, PARVA, ADRA1B, ADPGK, PPP1R13L, CHPF, SLC38A6, UBAC1, COPS5, MIR34C, MAN1A1, KCNC1, NIFK,
UBIAD1, NLRP12, MAP4K2, AP3S1, TBXT, CLCN4, NCBP1, BLK, RUNDC3A, PKP3, NSMAF, CLTRN, SNRPG, MLLT6, PANX2, HAPLN2, SART3, TSPAN6, VNN1, HADHA, C4B, COX5B, MDH2, SLCO1B3, CS,
AZIN1, NT5DC2, CCL1, TAGLN2, WNT4, C1QB, G3BP1, ELP5, USP9X, PDCD1LG2, PPID, EPHA4, CHMP1A, TMED9, OAZ3, SLC4A1AP, UBE3A, KCNK2, ROR1, KPNA3, MIR497, ADIRF, FGF12, PRXL2B, GUCA2A,
BPTF, SETD1A, JAM2, SMTN, TLN2, CLCF1, SLC10A3, EVPL, COL15A1, SERPINF2, ELK3, DRAM1, RNF41, UQCRFS1, DMGDH, RNF13, THPO, GPATCH4, DNAL1, ASIC1, FOXC1, CYP4F2, ADD1, TANGO2, RTCB,
KCNN2, IL2RB, PRODH, ASPA, CHORDC1, METAP2, STAT2, MT-ND2, TRIM6, KIFC2, MAT2B, SLC13A4, SH3BGR, MANSC1, CCDC50, IFI16, PAQR8, STARD10, USP31, PUM1, LCP2, TMEM86A, AGPAT5, FAM114A1, CHRDL1,
PRPF18, STRN, SECISBP2, FNDC3A, TCEAL1, MDFIC, CLCC1, SCAPER, SAP30L, SLC26A3, SCCPDH, SOX3, CIAPIN1, KCNT1, CNOT7, ORC6, ARPC5, FOXK2, TTC7B, CRYBG1, HSPA12A, PELI2, RDH5, TNFSF8, USP47,
HPS1, FAAH, PTPN13, SKA1, PSMD11, TUBA8, CYP2R1, CSF2RA, PIK3C2A, MAN2B1, JMJD1C, DCTPP1, FARSB, NDUFB2, EPHB2, LGR5, HMGN1, GFPT1, TUBB4B, KCNB1, SCG5, ENAH, PTER, E2F5, BCKDHA,
ASIC2, CDV3, LCP1, H3-4, DIO3, KMT2A, PPP1R10, PAK1, CHRNA4, PROS1, LHCGR, PDK2, PCSK5, FLNA, PSMD1, HDAC2, MED1, IVL, GC, UGT1A10, TPT1, LNPEP, PIMREG, CDC42EP3, AARS1,
LPXN, HLA-C, COMTD1, PLA2G1B, SCN8A, BCAT2, MLEC, AKT3, PDLIM5, DCBLD2, AKAP13, TGOLN2, NDUFS4, IFRD2, SLC9A3, DPP3, CAVIN1, AGER, CSGALNACT1, OGFR, CDADC1, NUP107, RDM1, SLC38A5, ANO10,
MARS2, CHST11, IGSF8, CERK, NEDD1, RPS25, POLR3B, TAGLN3, TBC1D15, DSN1, SYNM, RND2, TRIP6, DBNDD2, WNK4, MICB, RBM38, CAB39L, ABCA7, ACOT12, TMEM123, PPP2R3A, FMN2, MYEF2, SNTB1,
FAM3C, HOMER3, SYBU, TXNDC9, VASH1, TFE3, SEMA3E, PRR13, DNMBP, RBM47, OPN3, METTL3, ARL8B, TOR1AIP1, TSPAN3, BCAN, KCNQ4, PI4KA, GCG, HNRNPL, FOXJ2, SGSH, BCAP31, UPF3A, TMEM127,
TASOR2, GPR20, RCCD1, PPP1R11, VPS11, ASPHD1, EIF4A3, WNT16, PAOX, FECH, SLC25A25, SAA3P, MX2, SELENOW, LAMA5, SPRY2, HTR1B, MVD, TAP2, CLMN, SLC25A33, SCN1A, GDPD3, PPIC, PRPH,
F11, ATIC, GALK1, MGAT2, NPL, SPAG9, LGALS7, TUFT1, LBR, NEU1, PAX3, UPB1, TENT5A, ADAMTS9, TUFM, TRIM63, AASS, TSPAN7, TFF2, USP1, AIF1, SST, TP63, JUP, KIF11,
NGLY1, NDEL1, PPP1R13B, RAPGEF5, UBL3, RIOX2, KANK4, NDUFAF4, RALB, ZFYVE16, ZFX, POLE4, LHX1, EXOC4, TTPAL, NCK2, GTPBP1, PCGF5, TRAFD1, OTULINL, XPNPEP2, MEP1B, NDUFS7, NARF, OAS3,
SLC25A16, UTP20, CD79A, TRMT6, UBE2E2, MDC1, CYP2A6, ACTG1, SLC1A3, ADCY6, CRABP1, SLC25A30, EPHA1, MRPL12, PPP1R14A, IGFALS, BDH2, PIAS1, STEAP1, ASGR1, PMVK, RAB20, TNFAIP2, ESRRA, CAPNS1,
KALRN, H1-0, P2RY2, SMPDL3A, TINF2, PRKCQ, BMI1, POLD1, HRH1, FAM234B, MIR148A, TTC7A, VWA5A, FCHSD1, PRRG1, CCR5, GUCY1B2, MIR125A, SNRPB2, AAMP, TRIM44, ZNF45, ZNF467, TOP3A, MIR23A,
PCID2, TBC1D12, CCDC59, ACBD7, CBFA2T2, MAST3, ZBTB34, CTU2, UBXN4, SLC18B1, GPSM3, TRIM31, AKNA, RHCG, GRAMD4, EAF2, PLAC8, ITGB8, LRP5, DRD5, PNN, BRD2, AVPI1, RUNX1T1, GABRD,
SLC27A5, RALA, CD3D, ZAP70, OGN, PAX8, EDEM1, AKAP1, RAB4A, RHOBTB1, ST3GAL6, PNPLA8, DECR2, MT-ND6, CD27, EMX2, RAP1B, NDUFAF1, NDUFB5, CD2, HNF4G, FPGS, CELA2A, FKBP8, WNT1,
GAS2L1, ASXL2, NFYC, COPS4, WBP4, DNPEP, SLC22A23, ZC3H13, ICMT, MBOAT1, LIG3, PSPC1, ANGPTL6, DDX50, OPHN1, EYA2, CENPQ, PKN2, CORO1B, SULT1A2, RNPS1, LYST, PTPRM, SSBP3, NAV1,
CNMD, TIMM10, SOCS6, SHROOM3, NPR3, PSMC4, TIPARP, TACR1, PDPN, NECTIN3, COX6C, HPD, RABGGTB, FGF8, LGALS2, LATS2, VAMP8, MPEG1, YARS1, ARF4, PSME4, ITPR2, CYP39A1, RPL10A, SLC1A1,
SLC17A3, TTC23, ABI2, PHF6, MCM8, TIGAR, ATXN10, CD84, THEM6, SLC25A29, ITPA, NDUFB4, CDK19, RAB24, SPRR1B, KCNMB4, MED10, LRPPRC, TTL, OSBPL6, RIPOR2, SART1, SPINK5, BNIP1, MAPRE3,
HLCS, AKAP8, WDR36, BICD2, SMARCA1, PDZK1IP1, SLC9A7, C2CD2, SPAG4, L3MBTL3, TRIM32, COMMD3, ASH2L, MYH3, YPEL3, NIN, SRSF1, AKAP9, GATA2, ADORA2B, OIP5, UFD1, HPGDS, N4BP2L1, NEIL3,
SLC12A4, TMED2, B4GALT1, RHBG, SLC51B, RNASE2, HLA-DRB1, SARDH, CHGA, HMGCL, IMPA1, ADHFE1, SLC26A4, PROX1, PHIP, CHST1, NPTXR, CHID1, WDR48, TP53BP1, ASAP2, TM2D2, PDCD7, RUFY1, SLITRK5,
KCNK15, POLM, PPP4R2, SGCE, MRO, PMEL, LCORL, ARID3B, PDE6A, RANBP6, C21orf91, CAPSL, TRMT44, ABCB5, MTCP1, FTSJ3, LIMD1, RBM6, LDLRAP1, MDP1, CPNE7, GLYCTK, ASB7, UTF1, PSMB1,
HPX, MAL, SDCCAG8, DEXI, EBPL, BAP1, RBCK1, AP3M2, RFX5, GNG4, GDPD1, PFAS, SPIN4, ELL3, CENPW, CHD1L, RRP1B, NMNAT2, MFAP3L, COPG1, MCOLN2, VARS1, ORAI1, GCSH, PDZD2,
TRIM14, SELENOS, PTPRU, RHOBTB2, DEPDC7, RGS20, PAFAH2, PES1, ZMYM3, CCNL2, SP110, CD28, PLCD3, EMB, ACADSB, ACBD3, TIMM10B, SLC38A4, MARCKSL1, ACOT7, CCR6, SH3PXD2A, RANBP2, PSMB9, INTS15,
ZNF710, ANXA2P2, SOHLH1, NOL12, EEFSEC, LY6H, C1QBP, SERPINI1, COX6A2, RPL5, PSMD4, CAVIN2, NOP56, KCNJ11, PTBP1, PFKFB1, CDK5R1, TNFSF4, PRKAB1, LIMA1, NPPC, LY86, SMARCA2, SACS, PPM1B,
PPP2R2A, ELOVL3, OPRM1, SERPINF1, AVPR1A, TMEM168, PCNX1, TRNP1, HLA-DMB, DCX, USP6NL, CHCHD7, RBM28, DENND1A, VTI1B, PTGES3, FIS1, ULK4, POLDIP2, ZNF385B, TBCB, NOC2L, SLC7A6OS, NUP62CL, PLAAT4,
TMEM87A, MED9, AXIN1, RNF8, HAUS3, MED13, VEZT, ARPC1A, ANKRD27, LRRC8B, DNAJC7, NUBP1, PRR3, RSL24D1, RNF183, MVB12B, STMN2, KIF13B, CPEB1, RAB5B, APBB1, NUS1, FASTK, GAR1, OAZ1,
GAB2, PURB, ASAH2, LAT2, LONP1, NUMB, AMPD2, PRKX, CCDC86, TCEAL8, RNF6, ECHDC3, ALPK2, CEP290, RCBTB2, ADAMTS2, GOLGA2, PAK6, RPS6KC1, PGP, TRIP12, EFNB3, SND1, NR1D1, ADH1A,
ZMAT3, NFIX, NOG, SULF1, GULP1, FZD4, ARRB1, CRELD2, BCR, TJP2, SDCBP, GULOP, CACNA1A, ALS2, AZGP1, HES6, NKX3-1, CD48, TYROBP, RCAN2, UCP3, FMO3, PHACTR2, FKBP14, MAP1A,
PCSK1, SLC29A2, MTFR1, STAMBPL1, MAMDC2, GNA11, PDCL3, ARPC4, CCNI, NCKAP1, PRPF19, NKTR, ARPP21, ECHDC1, COXFA4, NDUFA1, NAGK, GYPA, PPP4R3B, CRLS1, PEX13, RAB10, EFNA5, JAG1, TNRC6B,
NUAK1, FNBP4, TCP11L2, KLF10, NPHP4, UGT2A3, FYB1, KCNAB2, B4GALT6, SEMA3A, CCR9, ATF7IP, DUSP9, CAPN6, RNF144B, POLG2, ITGAL, INMT, PLOD3, PFN2, MRPS6, HNRNPA3, MAPK6, SLC13A2, FRZB,
ATP5PD, KNSTRN, OLFM1, PPP3R1, KLF15, SERTAD1, TACSTD2, RPN2, SERPINA7, POU4F1, RAPGEF1, KLHDC8A, RIPPLY3, FOXRED1, MKRN2, SCML2, B4GALT7, APOL3, ALG12, CDC23, CNOT9, TMEM184B, STAP2, MCMBP, CCDC138,
ILKAP, TSEN15, LARS2, YOD1, UBLCP1, DTX3, OSGEP, SPIB, FCHO2, TBC1D17, LRRC49, ACAD10, PRKAR1B, SLC35E1, TOPORS, LUZP1, EDEM3, ENPP4, CCDC18, PCBP3, VDAC3, TBC1D24, FBP2, PAPPA, RARRES1,
RHEB, PLAAT3, NDUFV2, RPL27A, PDYN, IMPA2, BMF, CLDN2, APOD, AMPD3, MAFG, OSGIN1, GCNT1, TMC5, RAB6A, PPA2, MIR22HG, BCO1, MRPL49, PITPNA, GNG2, WNT2B, PCF11, TRIM25, KCNJ15,
CCNO, UCHL5, APLP1, MSRB1, TLN1, NDUFB6, SP4, ASGR2, SLC39A11, HIPK1, WLS, ERMP1, TPST1, TNK2, SEPTIN9, NKX2-5, ISOC1, ARF3, STXBP6, PCBP1, CARMIL1, RPS9, PLEKHA2, LAT, KLHDC7B,
EME2, TRIM15, ADAMTS18, PODN, ZNF565, LONRF2, MYRF, SPATA3, KIAA0930, ARHGEF10L, PSMB5, PSMB6, UNC5B, LGMN, HDAC5, RHOU, NR2F6, PON3, POLA2, MSX1, SYK, GDF10, GLI2, GLI1, HIVEP1,
SOAT1, SERINC1, TCF21, FAF1, ERAP1, LARP6, KCNE3, GFI1, IL12RB2, PGC, CPEB3, ADSS2, ANAPC5, FLRT3, PPIH, DAPK2, SMYD3, RPRM, PPFIBP2, REEP3, TMEM45A, LRIG3, PFKFB2, MUM1, SGCB,
CDR2, CPLX1, SLC43A1, RUVBL2, UBE2K, LFNG, XCL1, GHRL, PKMYT1, TMF1, SEC23B, ASF1A, RNF14, RERG, DVL1, COPE, ABR, KAT6B, BST1, TMEM43, OTUD1, APH1B, FZR1, CHST5, ANKFY1,
ZBTB7A, ALG3, CAMSAP1, ATF6B, WBP2, MIR29A, ISL2, TMBIM4, MPV17L, AAMDC, ALG9, AKAP11, NOP58, FAM117A, PSMF1, TMC6, DDX23, NDUFA8, ORAI2, DRAP1, ATXN7, AOPEP, SLC16A14, MIR30A, FGD5,
RAB11FIP2, MEX3C, LMF1, ARFIP1, PXDC1, PCDHGC3, AMOT, PRELID3B, ABCC10, TSN, MTHFSD, GXYLT1, KCNE4, HAPLN4, ARHGEF19, RNF44, HPDL, COG3, MRPL34, CBL, RDX, GNA13, AGO2, GREM1, TWIST1,
RAB14, BHLHE41, DUSP8, TNNC1, CCR1, GCNT2, WWOX, NAT8, NOTCH2, LY96, CH25H, TSHR, PHB1, GPT2, ABCG5, CORO1A, CCL8, SRSF5, ART3, HLA-DQB1, SLC17A5, IFT88, PCSK2, SAMD4A, ABI1,
ADCY2, XRCC2, KCTD15, GPC4, CHSY1, SEC14L2, ANP32B, IRGM, CASP8AP2, EWSR1, NAV3, SLC27A3, IPO4, UQCR11, LIMK2, LIMK1, PPP5C, CD37, SDC3, MYL7, SNTG2, PEG3, NOVA1, PLSCR4, CD2BP2,
CA4, PATJ, EFNA3, CHTF18, TNFSF14, BOP1, PLEKHO1, TIFA, PGLYRP1, HR, NEBL, FMOD, PHF11, ECT2, MIR183, DUOX2, PDE5A, COA7, CD7, CHST6, PLA2G2D, CRCP, RMND1, SCUBE2, SIAH1,
ZNF148, THNSL1, TMEM134, TMBIM6, SNAPC3, CPA5, TFB2M, GAL3ST1, MORC4, TRDMT1, LY75, ARFGEF3, MIR93, TBC1D2B, USP39, PIN4, ZC3H3, EPN3, PSTPIP1, LYPD6, DGKH, CLN6, PRDM16, MFSD6, NAGS,
SLC30A9, ATG10, MRPL57, ATXN2, LASP1, TCF7L1, DDX42, AGMAT, JOSD1, PIGW, ELAVL1, SPSB3, POLR2G, NARS2, SF3B5, SEMA4B, UGT1A3, SLA, SNRPD1, PBLD, ANAPC1, RGS8, SLCO1A2, PPP1R14B, WDR4,
FXN, QDPR, PALMD, GGPS1, DLG5, ARMCX3, RHBDF2, CD302, GPRC5C, FARS2, INTS6, CLCN5, CTPS2, JCHAIN, SGO2, WSB2, TNIP1, MATK, LMO4, NME3, ATP8A1, IFNAR2, PDLIM4, SUV39H2, NECTIN2,
HAAO, ARID2, MKLN1, DLST, CXCR6, ZNF189, ZNF202, TAC3, TGM3, TMSB15B, ECPAS, PHLPP2, GYG2, PKD2L2, FBXO43, NOP14, CCDC150, RAVER2, DMBX1, ANKRD37, IVD, KCNJ2, PPP2R1A, IDE, MYH9,
GJC1, ITGB7, SLC29A3, STK10, PPP2R1B, PDGFRL, REV1, MXD3, CD3G, RASGRF1, TENM3, TUSC3, ARRDC4, RBM5, FLI1, EML4, RPLP1, DDB1, SIX1, GJA5, RPS14, TLE1, SSBP1, PDE1A, GRHPR,
SMC3, AIMP1, PANK1, CHAF1B, NEFH, CCT5, KCNJ8, APLN, SMARCA4, RPS27L, IFT81, MIR15B, PLXND1, ANKRD29, PI16, MACROH2A2, DYNLT1, TSR1, SNCAIP, NIT2, RABAC1, CREG2, ADAM2, ACSF2, MOGS,
FBXL3, ACD, HSPB9, DHRS7B, PRPF3, GTF3A, SLF1, PEX11B, OSTF1, PIF1, LOXL4, NRG2, AP3S2, CENPO, ABCA2, ACY3, RASSF6, PLEKHM1, TASOR, NUDT16L1, KATNAL1, UST, ACVR1B, TRIM35, FBXL7,
MRPL41, EIF2AK1, TANC2, DPF1, PYCR3, LCMT1, WSCD1, POLR2L, CCDC93, RNF24, ESRP2, STX16, VGLL4, PLA2G7, APOC3, MGST3, BRAF, KRT10-AS1, GON7, ZNF33A, KYAT1, RGS3, PSMA5, HYOU1, PRDX5,
H2AC6, ALK, RYR1, GDA, MTSS1, OSM, RBBP7, OAS2, DEDD2, VASN, RAPGEF2, NMI, SPRED1, SYNPO, ZMIZ1, ARHGAP22, LMNB2, GABPB1, INPP5A, RCN2, STK38, PIPOX, NPTX1, JDP2, DUSP16,
EHD4, CELF1, SUCLA2, RB1CC1, SIRPA, H2AZ1, PXN, SFTPC, VTN, RPL13, PTN, HPSE, PTPMT1, NEIL2, MIR15A, GNG3, KIF1C, TERF1, KRCC1, PDIA2, PTGDR2, KCNG1, NDUFC1, HTATSF1, CHST8,
WNT6, PWP2, TUT4, CDKN2AIP, HELQ, ISL1, ANKRD33B, PTRH2, RPP40, TM7SF3, AMMECR1L, RRP7A, TBPL1, ONECUT2, TMEM150A, ANKRD13C, PPDPF, KANK2, HECW2, UBR1, TP53INP2, DERL3, CHML, CDK10, AFMID,
CPSF1, TLK1, HAUS7, SIRT4, IMP3, KHSRP, OSBPL7, PRMT6, TRIM33, TRIP4, USP24, TUT7, SRSF4, CLTA, PEX7, IFT27, SNX25, RAB11FIP3, CUL2, ING4, ACP6, PYROXD2, ABCC11, GPRASP3, MELTF,
NSMCE4A, CNNM2, USP4, RADX, GPR143, DHRS11, NAF1, KIAA0513, DOC2A, ECD, ST18, NT5M, KLHDC4, CLUL1, GNMT, CTSK, CLUH, TYSND1, LAGE3, PEDS1, GLTPD2, MED31, POLR3GL, ATF7, RAB9B,
MED25, BTN3A3, TCF20, PPP1R17, AP1AR, PTPN12, LPCAT3, MACROD1, MEIS2, QPCT, PLD3, PTPN21, MSRA, BMPER, APBB2, KLF7, KPNA4, PPFIBP1, KHK, UPF3B, FOXJ1, SEC24D, SMURF2, MAGED2, BACH2,
VAMP1, MEF2D, TPBG, RBM12, TRIO, BCKDHB, CREBRF, PAPOLA, GTF2I, CLDN11, PIM3, HAT1, EPS8L2, SERPINB5, SPDL1, PRKACA, CASR, ANG, KL, SLC34A2, MAFK, SLC27A1, GABBR2, GCGR, P2RX2,
CTCF, TOMM40, POLR1B, SLC28A2, SLC23A1, PDLIM3, ZDHHC2, TBX21, MAGI1, LRP4, AQP8, AMIGO2, CLEC2D, FXYD1, PTPRJ, AGL, KIF5B, RPS5, GABRG2, KLRK1, CASP14, EPB41L2, WNT3, LRRN1, JPT2,
KLHL12, GPC6, CYTH1, CD247, TLNRD1, PNO1, FXR2, TSPYL4, ETFRF1, IGSF3, HERC1, RFLNB, ATAD1, URI1, HOOK1, SYF2, GLOD4, ICAM3, AKIRIN2, OCRL, RABGAP1, UBE2D1, TM9SF3, GABPB2, GALNT18,
FER, UBR5, TFCP2, SLFN5, TAF5L, CCDC82, BSDC1, RASIP1, UTP4, RAC3, TSHZ3, CYRIA, REPIN1, LIMD2, YIF1A, SLC44A2, DLL4, PARP12, RAB25, HECTD2, NEU2, SH3BGRL2, IYD, CDH4, P3H3,
MAK, ANKHD1, NPNT, SMCHD1, TMEM41B, RASAL1, PACSIN3, BRMS1, METTL6, TXNRD3, UBE2E1, TAF12, RASD2, DOK1, GGTA1P, NOC3L, TMLHE, SEMA4G, CLDN12, TNNT2, CDH11, H3-3B, CIDEC, GRM1, ADCYAP1,
SLC37A4, KIF20B, PSMC2, RSRC2, RIN2, BEX3, TUBA1C, RBM25, CSRNP1, RPS24, ARPP19, SLC14A1, SULT2B1, PSMA3, IER5L, ACSM3, BAG2, NUP88, TRPM4, SPINT2, STAG2, PITX2, MSI2, PARP14, GOSR2,
SFXN2, CDC45, NME7, JAG2, CHRNE, CARD10, KDELR2, ELF1, TIMM17A, NNAT, RAB3B, SF3B1, FAM13A, GIPC2, CTSC, RGS5, KRT1, FHIT, ATP1A2, PDE4DIP, TYR, BIRC7, HSH2D, NPRL2, ZNF200,
MIR126, MIR23B, DIPK1C, SCARF2, ZNF146, PROSER3, SYPL2, SYTL1, NLRP6, SSH3, SIRAL1, WDR59, MKX, RSPO2, IL11RA, RNF157, WDR37, UBE2E3, MVB12A, DNAJC30, MGAT4A, GK5, CERS2, ZBTB41, HCP5,
SPATA18, KCTD3, FGF6, FOLH1, EFS, AGA, ACSS3, FAM76B, CDIPT, NCOA5, B4GALNT1, ENTPD4, FRAT1, ELP1, HSPA13, SCFD2, TCEA1, ACBD5, PRRX2, COL22A1, UBR7, RHOG, KMT5B, YME1L1, MRPL24,
EIF1AY, RASSF7, RRP12, BRI3BP, SMS, CUBN, TRAF3IP2, USP53, EPC2, RCBTB1, RHOF, SMARCAL1, ZCCHC8, GOLGA3, ELF2, PLEKHG3, SNRPE, PRKAG1, RAB43, PTPRH, MRPL2, HCN2, UACA, PRSS16, ASB1,
DIP2C, HPS3, PI4KB, PITPNC1, MAP3K12, IL13RA2, NRGN, PGM2L1, VEGFB, CENPN, MAP2K7, PRPS1, AMD1, SLC39A6, CACNA1H, PRKAB2, PPP1R1A, HES5, NCALD, NRN1, SLC22A11, GNAI3, PICALM, RAD18, ITGA4,
NFATC1, TRPA1, IFNB1, MARCO, LAMB2, APEH, PDE2A, CTNND1, ARL4D, PRDM1, LGR4, SIRT3, PRICKLE1, ST14, IRF8, STXBP1, SRPK2, PDE1B, CYP4F3, DONSON, IGSF10, MOG, PSG9, SOS2, CPXM1,
VAV1, RASL11A, MIR155, PHF3, PKIG, ATAD5, NUP93, ACVR2A, USP32, DAZAP2, ITPKC, REEP1, UQCRQ, TEX30, MMACHC, GET1, KLHL23, SLC49A4, DHTKD1, NKD2, TXNDC17, TENM4, SPEN, ARSG, FBXO2,
CLPTM1, FYRD1, IL17RA, AP1M2, ELMO2, MCEE, CUTC, NEK1, TERF2IP, PKDCC, SOX7, MALL, FRMD5, PLEKHO2, E2F6, RBBP9, FAR2, NUBPL, HEMK1, DMXL2, L2HGDH, TOM1, MRPL33, PNPLA7, LDB2,
MYH1, SNHG32, KLHL13, SLC25A32, RABGEF1, HMCES, EVA1A, CERS5, PLSCR2, ZC3H8, SRP68, ARHGEF18, ATP6V1H, COX6B2, TMEM38B, MAGEA12, TMEM31, DCLK1, METTL23, FAM174C, ZXDA, TM4SF18, ZNF592, ZNF444, SLC18A2,
CASK, YY1, PLP1, CTNNAL1, CAMP, PASK, PLEC, GJA4, CRYM, RNF151, CLTB, STIL, BBX, TNIK, MGAT4C, BZW1, YAP1

Gene list: Anemia
A reduction in the number of circulating erythrocytes or in the quantity of hemoglobin. (Experimental Factor Ontology, EFO_0004272)
Link: http://ctdbase.org/detail.go?type=disease&acc=MESH:D000740
